Organism: Homo sapiens
Source: Harmonizome dataset Pathway Commons Protein-Protein Interactions
Set type: interacting protein
Association: protein-protein associations from low-throughput or high-throughput protein-protein interaction data
Measurement: association by data aggregation

Genes (244):
GSTP1, GMPPA, ALYREF, CUL2, PURB, HNRNPA1, ASF1A, MYL12A, ZNF687, XPO5, HSP90AA1, MDC1, RAB23, BCKDK, BCL7C, SMARCB1, LDHB, SERPINE1, TUBA1A, COL1A1, ARCN1, RPS11, UPF1, YIPF1, TERF2,
RUBCN, ZMYND11, HOXC9, RAB1A, AGL, ADARB2, RER1, RPL30, COX5B, MARK2, WDR41, PDCD6, FAM120C, MKI67, SKA3, RPL35A, ZNF592, RPS19BP1, PIK3R4, ASH2L, NEFM, NUP50, RPRD1A, SEC24B, LSM2,
RCBTB1, VPS18, RPS14, PARP12, RABAC1, TRIP11, CPSF6, FIP1L1, NUP155, EIF3B, WDR33, WDR48, ANXA2, MED8, RAE1, SMARCA5, NDUFA12, MSANTD4, CELF2, RBAK, RANGAP1, RBM39, ALDH18A1, SEPTIN9, SRP19,
SSRP1, PDCD7, ANAPC10, UVRAG, SNRPE, NACA, RPS7, FIS1, RAB10, LSM14A, CHD8, ZNF277, PTPRA, CAD, ARL1, PRMT1, TAF15, COA5, TNPO1, ESS2, NCOR1, HMGB1, RAN, SSBP1, MARCKS,
GTSE1, CFL1, SF3B5, TIA1, RREB1, TUBB, CCDC59, TOPBP1, VPS33A, INO80B, SUMO1, FLCN, RPS27L, PLS3, TIMM44, BECN1, SQSTM1, CHAF1A, ZNF362, PRKAA1, ARID5B, RPL11, RPL38, FLYWCH1, RAC3,
RPS10, TUBAL3, CEP55, CLASP1, SACK1D, SART1, MAP7D2, DNAJA2, GCN1, H2BC21, GABARAP, HMMR, IPO5, RPS28, GABARAPL2, SRI, ATG7, BCAS2, GFAP, PPP1R10, CTPS1, SNRPA, CLPB, SNRNP35, DES,
BARD1, TNRC6C, KLF16, PRC1, ACTR1A, UPF2, RPS27, TMPO, RAB8B, RNPC3, PPIL1, CNOT12, CHD2, HIKESHI, TFCP2, SEC16A, MZT2B, ZNF174, TXN, HOXA9, ZNF317, TNNT1, NEDD4, RPS4X, SNX3,
ARL8B, YKT6, PTBP3, MTOR, DHX30, PASK, GATAD2A, OGT, TP53, ZNF462, HOXC8, CDC42, HEY1, TRIM33, PRPF19, UBC, GNL3L, TMED10, ZNF106, TF, ABL1, MED30, RSBN1, ZSCAN12, SPTBN1,
MYL6, TOE1, STOM, LENG1, DAZAP1, SNAP29, H1-3, THOC2, ZMAT5, PIK3C3, XPO1, C1orf35, TUBA1C, POLR2A, BEND3, TARDBP, RPF2, RUBCNL, PRPF31, ATG4B, BET1, CDC23, CSE1L, VAT1, MAZ,
FNIP1, ALPP, BACH1, CAMSAP3, RBFOX2, GIPC1, CENPV, AP3B1, CPNE7, TNPO2, TGFBRAP1, MYH10, MSX1, DNAJC9, IER3IP1, IQGAP2, DYNLL2, CDK2, HOXB9

Set: ZNF768
zinc finger protein 768.  (NCBI Entrez Gene Database, 79724)
Link: http://www.ncbi.nlm.nih.gov/gene/79724
